developmental and epileptic encephalopathy 91
Caenorhabditis elegans, Alliance of Genome Resources disease annotations

A developmental and epileptic encephalopathy characterized by onset of refractory multifocal seizures in the first weeks or years of life, delayed psychomotor development, poor or absent speech, and severe to profound intellectual disability that has material basis in heterozygous mutation in the PPP3CA gene on chromosome 4q24.

Identifier: DOID:0080472
Synonyms: DEE91; IECEE1; infantile or early childhood epileptic encephalopathy 1
Parent terms: is a autosomal dominant disease; is a developmental and epileptic encephalopathy
Evidence codes: IEA electronic annotation

Associated genes (1):
- tax-6 (Serine/threonine-protein phosphatase 2B catalytic subunit): implicated via orthology, IEA based on PPP3CA (Hsa)
